# metal resistance: increased (gold nanoparticle))

Organism: Saccharomyces cerevisiae S288C
Source: Saccharomyces Genome Database phenotype annotations

Genes whose perturbation gives this phenotype (17):
- UBP8 (ubiquitin-specific protease UBP8): null, classical genetics, viability assayed after 24-hr incubation with gold particles in water PMID:23144132
- RTC6 (mitochondrial 54S ribosomal protein bL36m RTC6): null, classical genetics, viability assayed after 24-hr incubation with gold particles in water PMID:23144132
- CIR1 (Cir1p): null, classical genetics, viability assayed after 24-hr incubation with gold particles in water PMID:23144132
- IMG1 (mitochondrial 54S ribosomal protein bL19m IMG1): null, classical genetics, viability assayed after 24-hr incubation with gold particles in water PMID:23144132
- MRPL37 (mitochondrial 54S ribosomal protein mL54 MRPL37): null, classical genetics, viability assayed after 24-hr incubation with gold particles in water PMID:23144132
- YMR155W (uncharacterized protein): null, classical genetics, viability assayed after 24-hr incubation with gold particles in water PMID:23144132
- MRPL4 (mitochondrial 54S ribosomal protein uL29m MRPL4): null, classical genetics, viability assayed after 24-hr incubation with gold particles in water PMID:23144132
- GYL1 (Gyl1p): null, classical genetics, viability assayed after 24-hr incubation with gold particles in water PMID:23144132
- NAM2 (leucine--tRNA ligase NAM2): null, classical genetics, viability assayed after 24-hr incubation with gold particles in water PMID:23144132
- MRPL51 (mitochondrial 54S ribosomal protein mL43 MRPL51): null, classical genetics, viability assayed after 24-hr incubation with gold particles in water PMID:23144132
- CCM1 (Ccm1p): null, classical genetics, viability assayed after 24-hr incubation with gold particles in water PMID:23144132
- ABF2 (DNA-binding protein ABF2): null, classical genetics, viability assayed after 24-hr incubation with gold particles in water PMID:23144132
- CUP2 (Cup2p): null, classical genetics, viability assayed after 24-hr incubation with gold particles in water PMID:23144132
- TRK1 (Trk1p): null, classical genetics, viability assayed after 24-hr incubation with gold particles in water PMID:23144132
- DDR48 (DNA damage-responsive protein 48): null, classical genetics, viability assayed after 24-hr incubation with gold particles in water PMID:23144132
- STP2 (Stp2p): null, classical genetics, viability assayed after 24-hr incubation with gold particles in water PMID:23144132
- BOI2 (Boi2p): null, classical genetics, viability assayed after 24-hr incubation with gold particles in water PMID:23144132

Parent terms: is a metal resistance: increased
